Organism: Homo sapiens
Source: miEAA, miRTarBase mature

microRNAs (92):
hsa-miR-4257 hsa-miR-887-5p hsa-miR-6499-3p hsa-miR-30b-3p hsa-miR-4768-3p hsa-miR-8085 hsa-miR-6807-5p hsa-miR-6516-5p hsa-miR-342-3p hsa-miR-383-3p hsa-miR-153-5p hsa-miR-6769b-5p hsa-miR-6793-3p hsa-miR-6884-5p hsa-miR-6808-5p hsa-miR-3122 hsa-miR-6811-3p hsa-miR-7977 hsa-miR-4284 hsa-miR-6799-5p hsa-miR-1273h-5p hsa-miR-1827 hsa-miR-30c-1-3p hsa-miR-4722-5p hsa-miR-4478
hsa-miR-6513-5p hsa-miR-6748-5p hsa-miR-3913-5p hsa-miR-6788-5p hsa-miR-3612 hsa-miR-7160-5p hsa-miR-8075 hsa-miR-6847-3p hsa-miR-4747-5p hsa-miR-24-3p hsa-miR-4281 hsa-miR-133a-3p hsa-miR-4761-5p hsa-miR-4679 hsa-miR-149-3p hsa-miR-450a-1-3p hsa-miR-6086 hsa-miR-6827-3p hsa-miR-5571-5p hsa-miR-590-3p hsa-miR-3665 hsa-miR-6893-5p hsa-miR-550b-2-5p hsa-miR-30c-2-3p hsa-miR-6780a-5p
hsa-miR-6731-5p hsa-miR-548s hsa-miR-4684-5p hsa-miR-7703 hsa-miR-3689a-3p hsa-miR-665 hsa-miR-1247-3p hsa-miR-214-5p hsa-miR-6743-3p hsa-miR-377-5p hsa-miR-2467-3p hsa-miR-5196-5p hsa-miR-6511a-5p hsa-miR-650 hsa-miR-4786-5p hsa-miR-3689b-3p hsa-miR-7106-5p hsa-miR-6883-5p hsa-miR-1910-3p hsa-miR-99a-5p hsa-miR-4793-3p hsa-miR-6785-5p hsa-miR-340-3p hsa-miR-4521 hsa-miR-3929
hsa-miR-133b hsa-miR-3689c hsa-miR-940 hsa-miR-6769a-5p hsa-miR-455-3p hsa-miR-6849-3p hsa-miR-1252-5p hsa-miR-7151-5p hsa-miR-6816-3p hsa-miR-520f-5p hsa-miR-485-5p hsa-miR-6779-5p hsa-miR-6878-5p hsa-miR-4649-3p hsa-miR-890 hsa-miR-6514-3p hsa-miR-4728-5p

microRNA set: FOSL2
